# Alstrom syndrome

Organism: Homo sapiens
Source: Enrichr library Rare Diseases AutoRIF ARCHS4 Predictions
Set type: genes associated with a disease
Resource: https://amp.pharm.mssm.edu/geneshot/

Genes (200):
CYTH1, PARP14, ARAP1, CSF2RB, LILRB1, FPR2, MMP19, MGAT1, ADAM8, ARHGAP27, DDX60L, HLA-A, SOD2, MAN2B1, GBP2, ADORA2A, PLCB2, CSF1R, SLC15A3, MYO1F, CD163, EMILIN2, TLR8, PELI1, ATP6V1B2,
RAPGEF1, FCGRT, LHFPL2, GK, C3AR1, LIMK2, AOAH, SIGLEC1, PFKFB3, PPP1R18, CLEC4E, DOCK2, DHX58, ACSL1, UNC93B1, GPR84, TLR6, NUMB, NPL, PTPRJ, ADGRE2, NFAM1, PIK3AP1, TEP1, CCR5,
BCL6, SUSD6, RASSF5, LACTB, IL10RA, MYO9B, PLAUR, OGFR, TLR4, ARRB2, GRN, ZNF267, RNF19B, PLEKHO2, GRAMD1A, FLVCR2, ZFYVE26, LILRA6, DENND3, RNF149, HELZ2, SLC9A8, TRIM25, EHBP1L1, STK40,
NCF1B, MOB3C, HCLS1, AP5B1, SBNO2, LILRB3, ZC3H12A, CYBB, CTSZ, NADK, PPM1M, TRAPPC10, DENND5A, DNAH1, TLR1, LILRB2, TFEB, DOCK8, NCF1, CEBPB, ELF4, TREM1, IL17RA, LRCH4, TYMP,
PIK3R5, FMNL1, IRAK2, RELT, GMIP, WAS, CD300LB, ZSWIM8, TCIRG1, CD68, AMPD3, ELL, CTSS, OSCAR, SLC11A1, PLEKHO1, OGFRL1, TMEM127, SIRPA, NAMPT, TNIP1, ARHGEF11, PRKCD, NIBAN1, SLC2A6,
GAK, TNFRSF14, ITGAX, TNFAIP2, LITAF, MPEG1, AQP9, TICAM1, IFNGR2, SPI1, VASP, NCF2, ADCY7, STAT6, CYTH4, N4BP1, BACH1, LILRB4, USP12, CHST15, NLRC5, CASP5, CCR1, KDM7A, LGALS9,
IL6R, TOM1, SLC43A2, THEMIS2, CHST11, NINJ1, ADA2, GLT1D1, HCK, ICAM1, ARHGAP31, BCL3, LYN, CD14, APOL6, C5AR1, TLR2, MX2, NOD2, PILRA, PTAFR, SIGLEC9, APOBR, KDM6B, IFI30,
TNFRSF1B, PSAP, LAPTM5, STX11, PLXNC1, HK3, ARHGEF2, SQOR, RNF213, IGF2R, NFKB2, CCRL2, NCKAP1L, NFKB1, LCP2, EHD1, CFLAR, PARP12, CORO7, TRAF1, RELB, SSH2, SLC6A6, SMAP2, LRRC25
